GO term: mitochondrial ATP synthesis coupled electron transport
Species: Bos taurus
Database: Gene Ontology annotations
Description: The transfer of electrons through a series of electron donors and acceptors, generating energy that is ultimately used for synthesis of ATP, as it occurs in the mitochondrial inner membrane or chloroplast thylakoid membrane.
Identifier: GO:0042775
Parent terms: is a ATP synthesis coupled electron transport
Child terms with annotated genes: mitochondrial electron transport, NADH to ubiquinone (27); mitochondrial electron transport, succinate to ubiquinone (5); mitochondrial electron transport, ubiquinol to cytochrome c (11); mitochondrial electron transport, cytochrome c to oxygen (32)
Aspect: biological process
Evidence codes: IBA biological aspect of ancestor; IEA electronic annotation

Genes annotated directly (2):
- NDUFB6 (NADH:ubiquinone oxidoreductase subunit B6): involved in, IEA; IBA
- NDUFV3 (NADH:ubiquinone oxidoreductase subunit V3): involved in, IBA

Further genes annotated to more specific terms (72):
- LOC132346172 (cytochrome c oxidase subunit 7A2, mitochondrial-like)
- CYCS (cytochrome c, somatic)
- COX7A2 (cytochrome c oxidase subunit 7A2)
- NDUFS3 (NADH:ubiquinone oxidoreductase core subunit S3)
- SDHAF2 (succinate dehydrogenase complex assembly factor 2)
- COX3 (cytochrome c oxidase subunit III)
- COX7B2 (cytochrome c oxidase subunit 7B2)
- NDUFA8 (NADH:ubiquinone oxidoreductase subunit A8)
- UQCRQ (ubiquinol-cytochrome c reductase complex III subunit VII)
- NDUFV1 (NADH:ubiquinone oxidoreductase core subunit V1)
- CYCT (cytochrome c, testis)
- ND6 (NADH dehydrogenase subunit 6)
- SDHA (succinate dehydrogenase complex flavoprotein subunit A)
- A0A3Q1M132
- NDUFS1 (NADH:ubiquinone oxidoreductase core subunit S1)
- SDHD (succinate dehydrogenase complex subunit D)
- NDUFA7 (NADH:ubiquinone oxidoreductase subunit A7)
- NDUFAB1 (NADH:ubiquinone oxidoreductase subunit AB1)
- LOC101903567 (cytochrome c oxidase subunit 7C, mitochondrial)
- NDUFB3 (NADH:ubiquinone oxidoreductase subunit B3)
- COX8A (cytochrome c oxidase subunit 8A)
- NDUFS7 (NADH:ubiquinone oxidoreductase core subunit S7)
- CYC1 (cytochrome c1)
- NDUFA11 (NADH:ubiquinone oxidoreductase subunit A11)
- ND5 (NADH dehydrogenase subunit 5)
- ND3 (NADH dehydrogenase subunit 3)
- UQCR11 (ubiquinol-cytochrome c reductase, complex III subunit XI)
- COX7A2L (cytochrome c oxidase subunit 7A2 like)
- LOC132344161 (cytochrome c oxidase subunit 6C-like)
- NDUFS8 (NADH:ubiquinone oxidoreductase core subunit S8)
- MT-CO3
- A0ABI0NMN6
- SDHC (succinate dehydrogenase complex subunit C)
- NDUFB8 (NADH:ubiquinone oxidoreductase subunit B8)
- A0A3Q1LGX7
- UQCRB (ubiquinol-cytochrome c reductase binding protein)
- ND2 (NADH dehydrogenase subunit 2)
- COX6A2 (cytochrome c oxidase subunit 6A2)
- COX5A (cytochrome c oxidase subunit 5A)
- UQCRH (ubiquinol-cytochrome c reductase hinge protein)
- UQCRFS1 (ubiquinol-cytochrome c reductase, Rieske iron-sulfur polypeptide 1)
- LOC101906743 (cytochrome c oxidase subunit 7C, mitochondrial)
- NDUFB2 (NADH:ubiquinone oxidoreductase subunit B2)
- A0A3Q1MQG7
- NDUFA10 (NADH:ubiquinone oxidoreductase subunit A10)
- COX7C (cytochrome c oxidase subunit 7C)
- NDUFS2 (NADH:ubiquinone oxidoreductase core subunit S2)
- LOC783202 (cytochrome c oxidase subunit 8A, mitochondrial)
- UQCR10 (ubiquinol-cytochrome c reductase, complex III subunit X)
- A0A3Q1M1C3
- ND4 (NADH dehydrogenase subunit 4)
- NDUFV2 (NADH:ubiquinone oxidoreductase core subunit V2)
- COX5B (cytochrome c oxidase subunit 5B)
- UQCC3 (ubiquinol-cytochrome c reductase complex assembly factor 3)
- A0A3Q1LKB8
- CYTB (cytochrome b)
- MT-ND5
- NDUFS6 (NADH:ubiquinone oxidoreductase subunit S6)
- COX7B (cytochrome c oxidase subunit 7B)
- A0ABI0NMX6
- A0AAA9SEY3
- A0A3Q1M728
- NDUFC2 (NADH:ubiquinone oxidoreductase subunit C2)
- COX7A1 (cytochrome c oxidase subunit 7A1)
- LOC132343906 (cytochrome c oxidase subunit 7A2, mitochondrial-like)
- NDUFB9 (NADH:ubiquinone oxidoreductase subunit B9)
- COX6A1 (cytochrome c oxidase subunit 6A1)
- LOC132343845 (cytochrome c oxidase subunit 7A2, mitochondrial-like)
- COX4I1 (cytochrome c oxidase subunit 4I1)
- COX4I2 (cytochrome c oxidase subunit 4I2)
- A0A3Q1MZQ1
- COX8B (cytochrome c oxidase subunit 8B)
